Relations of Homo sapiens CC2D1B in curated interaction databases, through Pathway Commons

CC2D1B interacts with BABAM2 (BioGRID) [PMID 35831314]; BMX (IntAct/BioGRID) [PMID 28514442, 33961781]; CASP7 (BioGRID) [PMID 33961781]; CELSR2 (BioGRID) [PMID 33961781]; CHMP4B (IntAct/BioGRID) [PMID 26496610, 31586073, 35271311]; CKM (BioGRID) [PMID 33961781]; COPB1 (BioGRID) [PMID 35831314]; CXCR6 (BioGRID) [PMID 35831314]; DCTN1 (BioGRID) [PMID 26344197]; FAT3 (BioGRID) [PMID 33961781]; FAT4 (BioGRID) [PMID 33961781]; G3BP1 (BioGRID) [PMID 35831314]; H2BC14 (IntAct/BioGRID) [PMID 30021884]; H2BC21 (IntAct/BioGRID) [PMID 30021884]; H2BC5 (IntAct/BioGRID) [PMID 30021884]; H2BC9 (IntAct/BioGRID) [PMID 30021884]; HSPA14 (BioGRID) [PMID 33961781]; KCNE3 (BioGRID) [PMID 33961781]; KIFC3 (IntAct/BioGRID) [PMID 26496610]; KLHL40 (BioGRID) [PMID 24960163]; LINC00839 (BioGRID) [PMID 30631154]; MDFI (IntAct/BioGRID) [PMID 25416956, 32296183]; NEMF (BioGRID) [PMID 35831314]; NUCKS1 (BioGRID) [PMID 35831314]; PCDH7 (BioGRID) [PMID 33961781].
CC2D1B interacts with PLCH1 (BioGRID) [PMID 35831314]; PRMT1 (BioGRID) [PMID 35831314]; SKAP1 (BioGRID) [PMID 33961781]; SPP1 (BioGRID) [PMID 22779921]; SRRT (BioGRID) [PMID 35831314]; TLN1 (BioGRID) [PMID 22863883]; TSNAX (IntAct/BioGRID) [PMID 26496610]; UGP2 (BioGRID) [PMID 22863883].